Gene list: Endo L2-5 NOSTRIN SRGN - Brain
Species: Homo sapiens
Database: Enrichr library HuBMAP ASCTplusB augmented 2022
Set type: marker genes of a cell type
Resource: https://hubmapconsortium.github.io/ccf-asct-reporter/

Genes (101):
- RAMP3 (receptor activity modifying protein 3)
- CHADL (chondroadherin like)
- HBA1 (hemoglobin subunit alpha 1)
- CPLX1 (complexin 1)
- OLIG1 (oligodendrocyte transcription factor 1)
- ANKRD65 (ankyrin repeat domain 65)
- S1PR1 (sphingosine-1-phosphate receptor 1)
- RASIP1 (Ras interacting protein 1)
- LRRC32 (leucine rich repeat containing 32)
- GPRC5B (G protein-coupled receptor class C group 5 member B)
- CAVIN2 (caveolae associated protein 2)
- FGR (FGR proto-oncogene, Src family tyrosine kinase)
- GPR17 (G protein-coupled receptor 17)
- IL34 (interleukin 34)
- ESAM (endothelial cell adhesion molecule)
- COX4I2 (cytochrome c oxidase subunit 4I2)
- CLEC3B (C-type lectin domain family 3 member B)
- COX7A1 (cytochrome c oxidase subunit 7A1)
- SEMA3G (semaphorin 3G)
- PI16 (peptidase inhibitor 16)
- CLDN5 (claudin 5)
- ASPDH (aspartate dehydrogenase domain containing)
- RGCC (regulator of cell cycle)
- ITM2A (integral membrane protein 2A)
- VWF (von Willebrand factor)
- ECRG4 (ECRG4 augurin precursor)
- PAQR6 (progestin and adipoQ receptor family member 6)
- HIGD1B (HIG1 hypoxia inducible domain family member 1B)
- HSPA12B (heat shock protein family A (Hsp70) member 12B)
- TPPP3 (tubulin polymerization promoting protein family member 3)
- ROBO4 (roundabout guidance receptor 4)
- AC007325.2
- SOX17 (SRY-box transcription factor 17)
- TAMALIN (trafficking regulator and scaffold protein tamalin)
- APOD (apolipoprotein D)
- CCM2L (CCM2 like scaffold protein)
- MT1M (metallothionein 1M)
- ABCB1 (ATP binding cassette subfamily B member 1)
- TMEM151A (transmembrane protein 151A)
- MT1G (metallothionein 1G)
- GJC2 (gap junction protein gamma 2)
- SLC6A12 (solute carrier family 6 member 12)
- PNMT (phenylethanolamine N-methyltransferase)
- CD34 (CD34 molecule)
- SMIM45 (small integral membrane protein 45)
- CRYAB (crystallin alpha B)
- DLL4 (delta like canonical Notch ligand 4)
- SPOCK2 (SPARC (osteonectin), cwcv and kazal like domains proteoglycan 2)
- GPR62 (G protein-coupled receptor 62)
- LIMS2 (LIM zinc finger domain containing 2)
- HBA2 (hemoglobin subunit alpha 2)
- ERG (ETS transcription factor ERG)
- PLA1A (phospholipase A1 member A)
- RAMP2 (receptor activity modifying protein 2)
- CLEC14A (C-type lectin domain containing 14A)
- ECSCR (endothelial cell surface expressed chemotaxis and apoptosis regulator)
- HAPLN2 (hyaluronan and proteoglycan link protein 2)
- AQP1 (aquaporin 1 (Colton blood group))
- HSPB2 (heat shock protein family B (small) member 2)
- APLNR (apelin receptor)
- ALDOC (aldolase, fructose-bisphosphate C)
- ACVRL1 (activin A receptor like type 1)
- C1QTNF4 (C1q and TNF related 4)
- TIE1 (tyrosine kinase with immunoglobulin like and EGF like domains 1)
- PGAM2 (phosphoglycerate mutase 2)
- PTH1R (parathyroid hormone 1 receptor)
- CMTM5 (CKLF like MARVEL transmembrane domain containing 5)
- FAM107A (family with sequence similarity 107 member A)
- GALNT15 (polypeptide N-acetylgalactosaminyltransferase 15)
- FXYD1 (FXYD domain containing ion transport regulator 1)
- GPIHBP1 (glycosylphosphatidylinositol anchored high density lipoprotein binding protein 1)
- CDH5 (cadherin 5)
- PLEKHB1 (pleckstrin homology domain containing B1)
- ENHO (energy homeostasis associated)
- S100A1 (S100 calcium binding protein A1)
- RNASE1 (ribonuclease A family member 1, pancreatic)
- CRTAC1 (cartilage acidic protein 1)
- SOX18 (SRY-box transcription factor 18)
- ENTPD2 (ectonucleoside triphosphate diphosphohydrolase 2)
- PPP1R14A (protein phosphatase 1 regulatory inhibitor subunit 14A)
- MAL (mal, T cell differentiation protein (MAL blood group))
- RASD1 (ras related dexamethasone induced 1)
- BCL6B (BCL6B transcription repressor)
- ACKR1 (atypical chemokine receptor 1 (Duffy blood group))
- C11orf96 (chromosome 11 open reading frame 96)
- SDCBP2 (syndecan binding protein 2)
- NXPH3 (neurexophilin 3)
- TMEM204 (transmembrane protein 204)
- C1QTNF5 (C1q and TNF related 5)
- SNCG (synuclein gamma)
- PTGDS (prostaglandin D2 synthase)
- MMP28 (matrix metallopeptidase 28)
- THRA (thyroid hormone receptor alpha)
- GJA4 (gap junction protein alpha 4)
- AGT (angiotensinogen)
- TM4SF18 (transmembrane 4 L six family member 18)
- ADIRF (adipogenesis regulatory factor)
- RASL12 (RAS like family 12)
- SLC38A5 (solute carrier family 38 member 5)
- MT3 (metallothionein 3)
- LMTK1 (lemur tail kinase 1)
